Disease: Pain, Postoperative
Species: Homo sapiens
Database: DisGeNET, all sources
UMLS: C0030201
Class: Sign or Symptom

Score 0.3 or more (2):
ABCB1, CRHR1

Score 0.1 to 0.3 (2):
COMT, OPRM1

Score below 0.1, mostly text-mined (98):
- TCF21 (transcription factor 21)
- CORO7 (coronin 7)
- CRP (C-reactive protein)
- FLVCR1 (FLVCR choline and heme transporter 1)
- TLR4 (toll like receptor 4)
- CYP2D6 (cytochrome P450 family 2 subfamily D member 6 (gene/pseudogene))
- GRIA1 (glutamate ionotropic receptor AMPA type subunit 1)
- TNF (tumor necrosis factor)
- ZIC3 (Zic family zinc finger 3)
- AMH (anti-Mullerian hormone)
- ARSA (arylsulfatase A)
- DLG4 (discs large MAGUK scaffold protein 4)
- FLNB (filamin B)
- IL1B (interleukin 1 beta)
- MMP9 (matrix metallopeptidase 9)
- NARS1 (asparaginyl-tRNA synthetase 1)
- PTGS2 (prostaglandin-endoperoxide synthase 2)
- ROM1 (retinal outer segment membrane protein 1)
- SCN9A (sodium voltage-gated channel alpha subunit 9)
- SST (somatostatin)
- TRPV1 (transient receptor potential cation channel subfamily V member 1)
- USO1 (USO1 vesicle transport factor)
- NXF1 (nuclear RNA export factor 1)
- SCN11A (sodium voltage-gated channel alpha subunit 11)
- SEC14L2 (SEC14 like lipid binding 2)
- TAOK3 (TAO kinase 3)
- SPNS1 (SPNS lysolipid transporter 1, lysophospholipid)
- APRT (adenine phosphoribosyltransferase)
- KLK3 (kallikrein related peptidase 3)
- BDNF (brain derived neurotrophic factor)
- CACNA1E (calcium voltage-gated channel subunit alpha1 E)
- CALCA (calcitonin related polypeptide alpha)
- CAT (catalase)
- FLVCR2 (FLVCR choline and putative heme transporter 2)
- CD38 (CD38 molecule)
- CCR8 (C-C motif chemokine receptor 8)
- COX8A (cytochrome c oxidase subunit 8A)
- CPOX (coproporphyrinogen oxidase)
- CYP2C8 (cytochrome P450 family 2 subfamily C member 8)
- CYP3A4 (cytochrome P450 family 3 subfamily A member 4)
- DUSP6 (dual specificity phosphatase 6)
- FAAH (fatty acid amide hydrolase)
- GGTA1P
- GRIA2 (glutamate ionotropic receptor AMPA type subunit 2)
- GRIN2B (glutamate ionotropic receptor NMDA type subunit 2B)
- HSPA4 (heat shock protein family A (Hsp70) member 4)
- IL6 (interleukin 6)
- LEP (leptin)
- LIF (LIF interleukin 6 family cytokine)
- MAOA (monoamine oxidase A)
- MAOB (monoamine oxidase B)
- MFAP1 (microfibril associated protein 1)
- MMP2 (matrix metallopeptidase 2)
- MT-CO2 (mitochondrially encoded cytochrome c oxidase II)
- NPY (neuropeptide Y)
- OPRK1 (opioid receptor kappa 1)
- SLC67A1 (solute carrier family 67 member 1)
- P2RX7 (purinergic receptor P2X 7)
- CNTN3 (contactin 3)
- PIK3CA (phosphatidylinositol-4,5-bisphosphate 3-kinase catalytic subunit alpha)
- PIK3CB (phosphatidylinositol-4,5-bisphosphate 3-kinase catalytic subunit beta)
- PIK3CD (phosphatidylinositol-4,5-bisphosphate 3-kinase catalytic subunit delta)
- PIK3CG (phosphatidylinositol-4,5-bisphosphate 3-kinase catalytic subunit gamma)
- POMC (proopiomelanocortin)
- CCL1 (C-C motif chemokine ligand 1)
- SHBG (sex hormone binding globulin)
- SLC6A4 (solute carrier family 6 member 4)
- SMS (spermine synthase)
- SOD1 (superoxide dismutase 1)
- TNFRSF1A (TNF receptor superfamily member 1A)
- TNFRSF1B (TNF receptor superfamily member 1B)
- UGT2B7 (UDP glucuronosyltransferase family 2 member B7)
- SELENBP1 (selenium binding protein 1)
- SOCS3 (suppressor of cytokine signaling 3)
- SLC6A5 (solute carrier family 6 member 5)
- ASIC3 (acid sensing ion channel subunit 3)
- ADIPOQ (adiponectin, C1Q and collagen domain containing)
- COX5A (cytochrome c oxidase subunit 5A)
- RAPGEF3 (Rap guanine nucleotide exchange factor 3)
- SIVA1 (SIVA1 apoptosis inducing factor)
- CD160 (CD160 molecule)
- MGLL (monoglyceride lipase)
- SIRT1 (sirtuin 1)
- B3GAT1 (beta-1,3-glucuronyltransferase 1)
- SGSM3 (small G protein signaling modulator 3)
- CCHCR1 (coiled-coil alpha-helical rod protein 1)
- CTNNBL1 (catenin beta like 1)
- RETN (resistin)
- NLGN2 (neuroligin 2)
- CIAO3 (cytosolic iron-sulfur assembly component 3)
- P2RY12 (purinergic receptor P2Y12)
- NLRP3 (NLR family pyrin domain containing 3)
- RSS
- DAGLB (diacylglycerol lipase beta)
- RICTOR (RPTOR independent companion of MTOR complex 2)
- PLF (Pulmonary function)
- FAAHP1 (fatty acid amide hydrolase pseudogene 1)
- MTCO2P12 (MT-CO2 pseudogene 12)
